Organism: Canis lupus familiaris
Source: Gene Ontology annotations
Aspect: biological process
Evidence codes: IBA biological aspect of ancestor; IEA electronic annotation

Genes annotated directly (3):
- LOC100688853 (phospholipid scramblase 1-like): involved in, IEA; IBA
- PLSCR3 (phospholipid scramblase 3): involved in, IEA; IBA
- PLSCR4 (phospholipid scramblase 4): involved in, IEA; IBA

Genes annotated directly: involved in, IEA (9):
ANO4, ATG9B, CLPTM1L, PLSCR1, PLSCR5, SERINC3, SERINC5, TMEM41B, VMP1

Further genes annotated to more specific terms (8):
- ANO6 (anoctamin 6)
- ANO7 (anoctamin 7)
- ANO9 (anoctamin 9)
- LOC486082 (XK-related protein 6)
- TRPC5 (transient receptor potential cation channel subfamily C member 5)
- XKR4 (XK related 4)
- XKR7 (XK related 7)
- XKR8 (XK related 8)

GO term: plasma membrane phospholipid scrambling
The movement of a population of phospholipid molecules from one leaflet of the plasma membrane bilayer to the opposite leaflet, resulting in loss of lipid asymmetry and surface exposure of phosphatidylserine (PS) and phosphatidylethanolamine (PE).
Identifier: GO:0017121
Synonyms: PL scrambling
Parent terms: is a plasma membrane organization; is a phospholipid translocation
Child terms with annotated genes: calcium activated phospholipid scrambling (4); phosphatidylserine exposure on apoptotic cell surface (6)
